# CD8 T cells, Skin

Organism: Mus musculus
Source: singleCellBase
Tissue: Skin

Markers, PMID 32313720 (4):
- Cd8a (CD8 subunit alpha)
- Cd4-
- Cd8b1 (CD8 subunit beta 1)
- Cd2 (CD2 antigen)

Papers: Deciphering the transcriptomic landscape of tumor-infiltrating CD8 lymphocytes in B16 melanoma tumors with single-cell RNA-Seq
